ichthyosis, lamellar, autosomal dominant
Homo sapiens, GenCC gene-disease validity submissions

Identifier: MONDO:0007812

Genes (1):
- ASPRV1 (aspartic peptidase retroviral like 1): moderate (autosomal dominant, Ambry Genetics); moderate (autosomal dominant, G2P) PMID:32516568; strong (autosomal dominant, PanelApp Australia) PMID:32516568
